GO term: transcription factor TFIIIB complex
Species: Saccharomyces cerevisiae S288C
Database: Gene Ontology annotations
Description: A transcription factor complex that is involved in regulating transcription from RNA polymerase III (Pol III) promoters. TFIIIB contains the TATA-binding protein (TBP) and two Pol III-specific proteins, B'' and BRF.
Identifier: GO:0000126
Parent terms: is a RNA polymerase III transcription regulator complex
Aspect: cellular component
Evidence codes: IBA biological aspect of ancestor; IDA direct assay; IEA electronic annotation; IPI physical interaction

Genes annotated directly (3):
- BDP1 (transcription factor TFIIIB subunit BDP1): part of, IDA PMID:1458536; IPI PMID:1458536; IDA PMID:7568218; IEA; 1 more
- BRF1 (transcription factor TFIIIB subunit BRF1): part of, IDA PMID:1423590; IDA PMID:1458536; IPI PMID:1458536; IBA; 1 more
- SPT15 (TATA-binding protein): part of, IDA PMID:1423590; IDA PMID:1458536; IPI PMID:1458536
